Betapolyomavirus hominis: curated Gene Ontology annotations
Source: UniProt-GOA
Evidence codes: ISS sequence or structural similarity

3'-5' DNA helicase activity (molecular function, GO:0043138)
- P03071 (Large T antigen): enables, ISS

ATP hydrolysis activity (molecular function, GO:0016887)
- P03071: enables, ISS

host cell nucleus (cellular component, GO:0042025)
- P03088 (Major capsid protein VP1): located in, ISS
- P03082 (Small t antigen): located in, ISS
